VEGFR1 messenger RNA (VEGFR1 mRNA)
Therapeutic Target Database, successful target

Gene: FLT1
Synonyms: Vascular permeability factor receptor (mRNA); VEGFR1 (mRNA); VEGFR-1 (mRNA); VEGF-1 receptor (mRNA); Tyrosine-protein kinase receptor FLT (mRNA); Tyrosine-protein kinase FRT (mRNA); Fms-like tyrosine kinase 1 (mRNA); FRT (mRNA); FLT (mRNA)
Class: mRNA target
EC number: EC 2.7.10.1
Function: May play an essential role as a negative regulator of embryonic angiogenesis by inhibiting excessive proliferation of endothelial cells. Can promote endothelial cell proliferation, survival and angiogenesis in adulthood. Its function in promoting cell proliferation seems to be cell-type specific. Promotes PGF-mediated proliferation of endothelial cells, proliferation of some types of cancer cells, but does not promote proliferation of normal fibroblasts (in vitro). Has very high affinity for VEGFA and relatively low protein kinase activity; may function as a negative regulator of VEGFA signaling by limiting the amount of free VEGFA and preventing its binding to KDR. Likewise, isoforms lacking a transmembrane domain, such as isoform 2, isoform 3 and isoform 4, may function as decoy receptors for VEGFA. Modulates KDR signaling by forming heterodimers with KDR. Ligand binding leads to the activation of several signaling cascades. Activation of PLCG leads to the production of the cellular signaling molecules diacylglycerol and inositol 1,4,5-trisphosphate and the activation of protein kinase C. Mediates phosphorylation of PIK3R1, the regulatory subunit of phosphatidylinositol 3-kinase, leading to activation of phosphatidylinositol kinase and the downstream signaling pathway. Mediates activation of MAPK1/ERK2, MAPK3/ERK1 and the MAP kinase signaling pathway, as well as of the AKT1 signaling pathway. Phosphorylates SRC and YES1, and may also phosphorylate CBL. Isoform 1 phosphorylates PLCG. Promotes phosphorylation of AKT1 at 'Ser-473'. Promotes phosphorylation of PTK2/FAK1. Isoform 7 has a truncated kinase domain; it increases phosphorylation of SRC at 'Tyr-418' by unknown means and promotes tumor cell invasion. Tyrosine-protein kinase that acts as a cell-surface receptor for VEGFA, VEGFB and PGF, and plays an essential role in the development of embryonic vasculature, the regulation of angiogenesis, cell survival, cell migration, macrophage function, chemotaxis, and cancer cell invasion.

Drugs by highest clinical status
Approved: Romiplostim (inhibitor)
Phase 2: VATALANIB (inhibitor)
Phase 1/2: Sirna-027; MK-2461 (inhibitor)
Investigative: C[homoPhe-Hca-Glu-Gly-Leu-Glu-Glu]-NH2 (inhibitor); C[YYDEKLEE]-NH2 (inhibitor); LYCOGARUBIN B (inhibitor); N3-GHQMFYYPra-NH2 (inhibitor); C[YYAEGLEE]-NH2 (inhibitor); C[YYDEGLEE]-NH2 (inhibitor); 4-(isoquinolin-5-yl)-N-o-tolylphthalazin-1-amine (inhibitor); IM-094882 (inhibitor); 4-(isoquinolin-5-yl)-N-m-tolylphthalazin-1-amine (inhibitor); IM-094261 (inhibitor); PMID17935989C25 (inhibitor); 2-(5-Phenyl-oxazol-2-ylamino)-benzonitrile (inhibitor); 4-Chloro-N-(3-chloro-benzoyl)-benzenesulfonamide (inhibitor); (2-Methoxy-phenyl)-(5-phenyl-oxazol-2-yl)-amine (inhibitor); Cdk1/2 inhibitor III (inhibitor); N-(2,4-Dichloro-benzoyl)-benzenesulfonamide (inhibitor); 4-(5-Phenyl-oxazol-2-ylamino)-benzenesulfonamide (inhibitor); 4-Chloro-N-(4-chloro-benzoyl)-benzenesulfonamide (inhibitor); Phenyl-(5-phenyl-oxazol-2-yl)-amine (inhibitor); CB-676475 (inhibitor); 4-Chloro-N-(4-nitro-benzoyl)-benzenesulfonamide (inhibitor); (5-Phenyl-oxazol-2-yl)-m-tolyl-amine (inhibitor); 3-(5-Phenyl-oxazol-2-ylamino)-benzonitrile (inhibitor); N-(3-Bromo-benzoyl)-4-chloro-benzenesulfonamide (inhibitor); 4-Chloro-N-(2-chloro-benzoyl)-benzenesulfonamide (inhibitor); 4-Chloro-N-(2-methyl-benzoyl)-benzenesulfonamide (inhibitor); [3-(5-Phenyl-oxazol-2-ylamino)-phenyl]-methanol (inhibitor); 3,6-Di-pyridin-4-yl-pyrazolo[1,5-a]pyrimidine (inhibitor); AAL-993 (inhibitor); 2-(1H-indazol-3-yl)-1H-benzo[d]imidazole (inhibitor); PMID22765894C8h (inhibitor)
